# double chambered heart right ventricle

Organism: Mus musculus
Source: Mouse Genome Informatics, Mammalian Phenotype annotations of single-gene genotypes

septated right ventricle caused by the presence of abnormally located or hypertrophied cardiac muscle bands that divide the ventricular cavity into a proximal and a distal chamber; the muscle bundles typically run between an area located in the ventricular septum, beneath the level of the septal leaflet of the tricuspid valve, and the anterior wall of the right ventricle

Genes whose perturbation gives this phenotype (1):
- Nkx2-5 (NK2 homeobox 5): Nkx2-5<tm1.1Hkas>/Nkx2-5<+> PMID:25028484

Identifier: MP:0010424
Synonyms: DCRV; double chambered right ventricle; double chambered RV; Double-Chambered Right Ventricle
Parent terms: is a abnormal heart right ventricle morphology
